Organism: Danio rerio
Source: Gene Ontology annotations
Aspect: biological process
Evidence codes: IBA biological aspect of ancestor; IDA direct assay; IEA electronic annotation; IGI genetic interaction; IMP mutant phenotype; ISS sequence or structural similarity

Genes annotated directly (28):
- tcf7l1a (transcription factor 7 like 1a): acts upstream of or within, IGI with tpbg1b (part of anterior/posterior pattern specification) PMID:22100263; IGI with ZFIN:ZDB-MRPHLNO-060705-5, ZFIN:ZDB-MRPHLNO-120403-3 PMID:32702011
- znrf3 (zinc and ring finger 3): involved in, ISS; IBA
- tpbg1b (trophoblast glycoprotein 1b): acts upstream of or within, IGI with tcf7l1a (part of anterior/posterior pattern specification) PMID:22100263; IMP PMID:22100263; IMP (part of anterior/posterior pattern specification) PMID:22100263 | involved in, IBA
- notum1a (notum, palmitoleoyl-protein carboxylesterase a): acts upstream of or within, IDA PMID:22669824; IGI with wnt1, ZFIN:ZDB-MRPHLNO-120807-4 PMID:22669824; IGI with ZFIN:ZDB-MRPHLNO-120724-1 PMID:22669824; IGI with ZFIN:ZDB-MRPHLNO-120725-2 PMID:22669824 | involved in, IBA
- lzts2a (leucine zipper, putative tumor suppressor 2a): acts upstream of or within, IDA PMID:22057270; IMP PMID:22057270 | involved in, IBA
- dab2 (DAB adaptor protein 2): acts upstream of or within, IMP PMID:26755607 | involved in, IBA
- gpc3 (glypican 3): acts upstream of or within, IGI with notum1a, ZFIN:ZDB-MRPHLNO-120724-1 PMID:22669824
- nkd2b: involved in, IEA
- wif1 (wnt inhibitory factor 1): acts upstream of or within, IDA PMID:22383891
- fzd5 (frizzled class receptor 5): acts upstream of or within, IMP PMID:15996547
- LOC100500933 (LOC100500933): involved in, IEA
- nkd2a: acts upstream of or within, IGI with wnt8a PMID:20177058 | involved in, IEA
- lmbr1l (limb development membrane protein 1 like): involved in, ISS
- nkd1: acts upstream of or within, IDA PMID:21490931 | involved in, IEA
- tmem88a (transmembrane protein 88 a): acts upstream of or within, IMP (part of cardiac muscle cell fate commitment) PMID:23903195
- draxina (dorsal inhibitory axon guidance protein a): acts upstream of or within, IMP PMID:22265871 | involved in, IBA
- axin2 (axin 2 (conductin, axil)): involved in, IDA PMID:30467143; IEA; IBA
- amer2 (APC membrane recruitment protein 2): involved in, ISS
- vangl2 (VANGL planar cell polarity protein 2): involved in, IMP PMID:11780127
- apc: acts upstream of or within, IMP (part of heart development) PMID:14534590; IMP PMID:19292673; IMP PMID:19397905; IMP PMID:19450512; 1 more | involved in, IGI with ZFIN:ZDB-GENO-100719-1 (part of somitogenesis) PMID:19517013; IBA
- wnt11f2 (wnt 11, family member 2): acts upstream of or within, IGI with ZFIN:ZDB-GENO-980202-1037, ZFIN:ZDB-MRPHLNO-060705-6 PMID:15996547 | involved in, ISS
- tle3a (TLE family member 3, transcriptional corepressor a): involved in, ISS; IBA
- amer1 (APC membrane recruitment protein 1): involved in, ISS
- axin1 (axin 1): acts upstream of or within, IMP PMID:11641213; IGI with ZFIN:ZDB-GENO-100719-1 PMID:19517013 | involved in, IMP (part of neural plate anterior/posterior regionalization) PMID:11641213; IGI with ZFIN:ZDB-GENO-100719-1 (part of somitogenesis) PMID:19517013; IDA PMID:30467143; IEA; 1 more
- sdhaf2 (succinate dehydrogenase complex assembly factor 2): involved in, IEA
- nradd (neurotrophin receptor associated death domain): acts upstream of or within, IDA PMID:33466728
- nphp4 (nephronophthisis 4): acts upstream of or within, IMP PMID:21498478 | involved in, IEA
- wnt8a (wingless-type MMTV integration site family, member 8a): acts upstream of or within, IGI with ptk7a PMID:23533179

Genes annotated directly: involved in, IBA (20):
apc2, chd8, dact1, dact3a, dact3b, dkk1a, draxinb, frmd8, gsk3ba, gsk3bb, notum2, otud5a, otud5b, si:ch211-204c21.1, stk3, tle3b, tmem131l, tmem170b, tmem88b, tpbg1a

GO term: negative regulation of canonical Wnt signaling pathway
Any process that decreases the rate, frequency, or extent of the Wnt signaling pathway through beta-catenin, the series of molecular signals initiated by binding of a Wnt protein to a frizzled family receptor on the surface of the target cell, followed by propagation of the signal via beta-catenin, and ending with a change in transcription of target genes.
Identifier: GO:0090090
Synonyms: negative regulation of canonical Wnt receptor signaling pathway; negative regulation of canonical Wnt receptor signalling pathway; negative regulation of canonical Wnt-activated signaling pathway; negative regulation of Wnt receptor signaling pathway through beta-catenin
Parent terms: is a negative regulation of Wnt signaling pathway; is a regulation of canonical Wnt signaling pathway
Regulates: negatively regulates canonical Wnt signaling pathway
